Phenotype: normal adenine import
Species: Schizosaccharomyces pombe
Database: PomBase single-locus phenotype annotations
Description: A cellular process phenotype observed in the vegetative growth phase of the life cycle in which adenine import into the cell is normal (i.e. indistinguishable from wild type).
Identifier: FYPO:0001805
Synonyms: normal adenine import across plasma membrane; normal adenine import during vegetative growth; normal adenine import into cell; normal adenine uptake
Parent terms: is a normal transport

Genes whose perturbation gives this phenotype (1):
- hpt1 (xanthine phosphoribosyltransferase): pur1- (unknown, Not assayed or wild type, Substance quantification) PMID:14008
